microRNA set: SLC10A7
Species: Homo sapiens
Database: miEAA, NPInter mature

microRNAs (2):
- hsa-miR-106b-3p
- hsa-miR-92a-1-5p
